chromosome organization
Homo sapiens, miEAA, miRPathDB GO Biological process mature

microRNAs (109):
- hsa-let-7b-5p
- hsa-let-7c-3p
- hsa-let-7c-5p
- hsa-let-7e-3p
- hsa-let-7g-3p
- hsa-miR-1-3p
- hsa-miR-100-5p
- hsa-miR-101-3p
- hsa-miR-103a-3p
- hsa-miR-106b-3p
- hsa-miR-107
- hsa-miR-125b-5p
- hsa-miR-128-1-5p
- hsa-miR-1296-3p
- hsa-miR-1296-5p
- hsa-miR-138-5p
- hsa-miR-149-5p
- hsa-miR-155-5p
- hsa-miR-15a-5p
- hsa-miR-15b-5p
- hsa-miR-16-5p
- hsa-miR-17-5p
- hsa-miR-181a-5p
- hsa-miR-181b-5p
- hsa-miR-181c-5p
- hsa-miR-181d-5p
- hsa-miR-182-5p
- hsa-miR-185-5p
- hsa-miR-186-5p
- hsa-miR-18a-3p
- hsa-miR-192-5p
- hsa-miR-193b-3p
- hsa-miR-194-5p
- hsa-miR-195-5p
- hsa-miR-19a-3p
- hsa-miR-19b-3p
- hsa-miR-200a-3p
- hsa-miR-21-5p
- hsa-miR-212-3p
- hsa-miR-215-5p
- hsa-miR-218-5p
- hsa-miR-22-3p
- hsa-miR-221-3p
- hsa-miR-222-3p
- hsa-miR-223-3p
- hsa-miR-25-3p
- hsa-miR-26a-5p
- hsa-miR-296-3p
- hsa-miR-29a-3p
- hsa-miR-29b-3p
- hsa-miR-30a-5p
- hsa-miR-30b-5p
- hsa-miR-30c-5p
- hsa-miR-30d-5p
- hsa-miR-30e-5p
- hsa-miR-324-3p
- hsa-miR-342-5p
- hsa-miR-34a-5p
- hsa-miR-34c-3p
- hsa-miR-361-5p
- hsa-miR-421
- hsa-miR-423-3p
- hsa-miR-424-5p
- hsa-miR-425-3p
- hsa-miR-4278
- hsa-miR-4664-5p
- hsa-miR-4723-5p
- hsa-miR-484
- hsa-miR-497-5p
- hsa-miR-5003-5p
- hsa-miR-505-5p
- hsa-miR-520d-5p
- hsa-miR-524-5p
- hsa-miR-548a-5p
- hsa-miR-548ab
- hsa-miR-548ad-5p
- hsa-miR-548ae-5p
- hsa-miR-548ak
- hsa-miR-548am-5p
- hsa-miR-548ap-5p
- hsa-miR-548aq-5p
- hsa-miR-548ar-5p
- hsa-miR-548as-5p
- hsa-miR-548au-5p
- hsa-miR-548ay-5p
- hsa-miR-548b-5p
- hsa-miR-548bb-5p
- hsa-miR-548c-5p
- hsa-miR-548d-5p
- hsa-miR-548h-5p
- hsa-miR-548i
- hsa-miR-548j-5p
- hsa-miR-548o-5p
- hsa-miR-548w
- hsa-miR-548y
- hsa-miR-559
- hsa-miR-574-3p
- hsa-miR-615-3p
- hsa-miR-6789-5p
- hsa-miR-6822-3p
- hsa-miR-6824-5p
- hsa-miR-708-5p
- hsa-miR-744-5p
- hsa-miR-760
- hsa-miR-877-3p
- hsa-miR-92a-1-5p
- hsa-miR-92a-3p
- hsa-miR-92b-3p
- hsa-miR-93-5p
